microRNA set: negative regulation of G1/S transition of mitotic cell cycle (GO:2000134)
Species: Mus musculus
Database: miEAA, GO Annotations indirect mature

microRNAs (131):
- mmu-miR-105
- mmu-miR-10a-5p
- mmu-miR-10b-5p
- mmu-miR-1187
- mmu-miR-122-5p
- mmu-miR-124-3p
- mmu-miR-1264-3p
- mmu-miR-129-1-3p
- mmu-miR-129-2-3p
- mmu-miR-129-5p
- mmu-miR-137-3p
- mmu-miR-143-5p
- mmu-miR-144-3p
- mmu-miR-145a-5p
- mmu-miR-148a-3p
- mmu-miR-150-5p
- mmu-miR-152-3p
- mmu-miR-15a-5p
- mmu-miR-16-5p
- mmu-miR-17-5p
- mmu-miR-181a-5p
- mmu-miR-1896
- mmu-miR-18a-5p
- mmu-miR-1903
- mmu-miR-1904
- mmu-miR-190a-5p
- mmu-miR-195a-5p
- mmu-miR-1971
- mmu-miR-1981-5p
- mmu-miR-19a-3p
- mmu-miR-19b-3p
- mmu-miR-1a-3p
- mmu-miR-204-5p
- mmu-miR-205-5p
- mmu-miR-20a-5p
- mmu-miR-210-3p
- mmu-miR-214-3p
- mmu-miR-216a-5p
- mmu-miR-217-5p
- mmu-miR-21a-5p
- mmu-miR-23a-5p
- mmu-miR-26a-5p
- mmu-miR-26b-5p
- mmu-miR-291a-3p
- mmu-miR-291a-5p
- mmu-miR-291b-3p
- mmu-miR-291b-5p
- mmu-miR-294-3p
- mmu-miR-295-3p
- mmu-miR-298-5p
- mmu-miR-301a-3p
- mmu-miR-301b-3p
- mmu-miR-302a-3p
- mmu-miR-302b-3p
- mmu-miR-302d-3p
- mmu-miR-3059-5p
- mmu-miR-3064-5p
- mmu-miR-3069-5p
- mmu-miR-3083-5p
- mmu-miR-3085-3p
- mmu-miR-3089-5p
- mmu-miR-3094-5p
- mmu-miR-3098-3p
- mmu-miR-30a-5p
- mmu-miR-30e-5p
- mmu-miR-3105-3p
- mmu-miR-3110-5p
- mmu-miR-329-3p
- mmu-miR-33-5p
- mmu-miR-335-3p
- mmu-miR-335-5p
- mmu-miR-340-5p
- mmu-miR-344d-3p
- mmu-miR-344e-3p
- mmu-miR-3473a
- mmu-miR-3473b
- mmu-miR-34a-5p
- mmu-miR-34b-5p
- mmu-miR-362-3p
- mmu-miR-365-3p
- mmu-miR-369-3p
- mmu-miR-374b-5p
- mmu-miR-410-3p
- mmu-miR-425-5p
- mmu-miR-429-3p
- mmu-miR-449a-5p
- mmu-miR-466a-5p
- mmu-miR-466b-5p
- mmu-miR-466c-5p
- mmu-miR-466d-5p
- mmu-miR-466e-5p
- mmu-miR-466f
- mmu-miR-466f-3p
- mmu-miR-466f-5p
- mmu-miR-466h-5p
- mmu-miR-466i-3p
- mmu-miR-466i-5p
- mmu-miR-466j
- mmu-miR-466k
- mmu-miR-466l-5p
- mmu-miR-466m-3p
- mmu-miR-466m-5p
- mmu-miR-466n-3p
- mmu-miR-466o-3p
- mmu-miR-466o-5p
- mmu-miR-466p-5p
- mmu-miR-466q
- mmu-miR-484
- mmu-miR-486a-5p
- mmu-miR-494-3p
- mmu-miR-497a-5p
- mmu-miR-499-5p
- mmu-miR-503-5p
- mmu-miR-5125
- mmu-miR-5127
- mmu-miR-5134-5p
- mmu-miR-544-3p
- mmu-miR-568
- mmu-miR-669m-5p
- mmu-miR-687
- mmu-miR-6951-3p
- mmu-miR-696
- mmu-miR-709
- mmu-miR-7116-3p
- mmu-miR-712-5p
- mmu-miR-758-3p
- mmu-miR-7650-3p
- mmu-miR-7a-5p
- mmu-miR-7b-5p
- mmu-miR-9-5p
- mmu-miR-92a-3p
